Organism: Homo sapiens
Source: miEAA, miRWalk GO mature

microRNAs (2):
hsa-miR-193b-3p hsa-miR-92a-3p

microRNA set: GO0010529 negative regulation of transposition
